PMC7063521 F1
Homo sapiens, Enrichr library PFOCR Pathways 2023

Study: PMC7063521
Set type: genes read from a pathway figure of a published paper
Resource: https://pfocr.wikipathways.org/

Genes (10):
- BMP2 (bone morphogenetic protein 2)
- BMP6 (bone morphogenetic protein 6)
- ERFE (erythroferrone)
- HAMP (hepcidin antimicrobial peptide)
- HFE (homeostatic iron regulator)
- IL6R (interleukin 6 receptor)
- SMAD4 (SMAD family member 4)
- STAT3 (signal transducer and activator of transcription 3)
- TFR2 (transferrin receptor 2)
- TMPRSS6 (transmembrane serine protease 6)
